Organism: Homo sapiens
Source: Harmonizome dataset HMDB Metabolites of Enzymes
Set type: metabolite
Association: protein-metabolite associations by manual literature curation
Measurement: association by literature curation

Genes (34):
CES1, LIPE, PNLIPRP2, LIPF, CETP, PNLIP, APOA4, MTTP, PLB1, SLC27A1, LPL, APOA5, CEL, PNLIPRP1, PNPLA3, LIPA, DGAT2, PNPLA4, CD36, MOGAT2, DGAT1, APOC3, APOE, MGLL, MOGAT1,
MOGAT3, CPT1A, CPT2, LIPG, CPT1B, LIPC, APOB, P4HB, APOA1

Gene list: TG(20:4(5Z,8Z,11Z,14Z)/20:5(5Z,8Z,11Z,14Z,17Z)/22:6(4Z,7Z,10Z,13Z,16Z,19Z))
Link: http://www.hmdb.ca/metabolites/HMDB54307
